PRDM12 (PR/SET domain 12)
Homo sapiens, ChEA3 tissue library, skin

Content: genes co-expressed with the factor in samples of this tissue

Co-expressed genes (300):
MACROH2A2, NEUROG2, SCRT1, CTXN1, NRGN, CKB, APC2, BRSK2, GBX2, POU3F2, SMARCB1, SMOC1, EN2, POU3F4, DPYSL4, COL2A1, PRTG, LRRC4B, SOX1, DPYSL5, ZBTB12, SEMA5B, CRB2, GDI1, SOX3,
HNRNPUP1, KLHDC8A, CNTFR, MANEAL, CTNND2, CPNE4, FOXP4, ST6GALNAC5, MMD2, PRPF19, LRRC55, IGFBPL1, WDR6, KCNC1, NCAN, RHBDL3, RP11-216N14.5, LRRC73, CELF3, PCDH8, NES, STMN3, EFNA2, TOX3, PBX2,
FAM171A2, MDK, NKAIN4, EFCC1, CACNG4, TMEM151B, HNRNPAB, ST8SIA2, ANKRD63, TMEM121B, SMARCD1, KHSRP, RFX4, IGDCC3, LLGL1, RP11-364B14.3, CALY, ILF3, KLC2, B4GALNT4, SPSB4, DBX1, MARCKSL1, U2AF2, UBE2I,
PEG10, CNPY1, ZNF48, GREB1L, SHD, EPCIP, NEFM, DTX4, ILDR2, HIRA, NXPH1, RP11-80H5.5, POU3F3, BTBD17, SPINDOC, CTC-398G3.6, RNF40, RALY, UBA1, UBE2SP1, UNC119B, SRSF9, CALM3, TRAPPC13P1, STRN4,
TSSK6, GFER, PCDH19, FBXL19, PYGO2, TCF3, TMEM198, TAAR3P, MCM2, ZMYND19, PARD6A, LSM14B, RPRML, CDK16, BAG6, LL0XNC01-240C2.1, ZNF777, TAGLN3, KCNQ2, PES1, ZNF653, CHERP, BHLHE23, PRRC2A, GSX1,
RPS2, PLCH1, GTF2H4, UBE2M, SENP3, H2AX, KCNJ4, CCDC106, CPSF7, SNX18P13, SF3B2, PGD, NEFL, CSPG5, PTBP1, TMED9, PPP5C, PRKCSH, UBQLN4, LY6H, MTA1, HMGN2P15, MAZ, CD2BP2, AL034550.1,
COTL1, PREX1, ABTB2, MSI1, SSRP1, SF1, CTC-281F24.5, LMNB1, WDR5, GSK3A, EEF2, SF3A2, DCC, C19orf81, DDRGK1, AAMP, WSCD1, SGTA, SAFB, NFKBIL1, FIGNL2, GAP43, TIMELESS, CNOT3, PSD,
TAB1, HNRNPUL2-BSCL2, KLHL25, DYNLL2, CHTF8, CCAR2, PPM1G, YBX1, CADM4, KCTD17, MTTP, PRMT1, ZNF664, EWSR1, CCDC177, CDC34, GANAB, PATZ1, LRRTM3, GNB1, PAQR4, SF3A1, EIF2AK1, NMT1, SMARCA4,
RNF167, DCAF15, MAP2K1, MTA2, GNAS, RP11-15K19.2, GPRIN1, CACNG7, PDXP, BSN, MCM7, CKS1BP3, ZNF428, ANP32A, NELFB, EPOP, SCAF1, KCTD5, RP11-424C20.2, MEX3A, TMEM200C, BAX, PTMS, EFNB3, SLC39A7,
CNIH2, HDGF, SEPTIN3, APLP1, HMGN2P3, TUBA1A, TSSK5P, ARID3C, GNL1, GLYR1, HMGN2P6, TTYH1, NR5A1, PPP1R8, LIG1, PTPRZ1, MEN1, SH2B2, SART1, MRPS34, PTOV1, BSG, HIC2, CPLX1, BASP1P1,
YKT6, FXR2, CBARP, FKBP8, PARP1, ZSCAN1, ZNF787, ATXN2L, NEUROG3, PPP4C, MLC1, MLF2, HNRNPM, ISYNA1, BAHD1, ALYREF, TYMS, QSOX2, ZIC1, ZNF768, PODXL2, ARVCF, DHX30, PFDN6, TMUB1,
PTPRD, CLPTM1L, E2F4, IRF2BP1, NLGN2, GDF1, AARS1, CTB-50L17.10, TOMM40, CRMP1, ADRM1, SMO, ENTREP3, PKM, NECAB2, CDH24, MGAT3, TUFM, TIGD3, RBM38, RAB35, UBE2S, ZC3H18, UPF1, AHCY
